Alveolar cell, Alveolus
Mus musculus, CellMarker 2.0

Cell Ontology: CL:0002325
Papers: A transcriptomics-guided drug target discovery strategy identifies receptor ligands for lung regeneration. Science advances 2022 (PMID 35319981)
Tissue: Alveolus
Condition: normal

Marker genes (1):
- Sftpc (surfactant associated protein C): experiment (PMID 35319981)
